Organism: Homo sapiens
Source: miEAA, NPInter mature

microRNAs (23):
hsa-miR-106a-3p, hsa-miR-106b-3p, hsa-miR-1298-5p, hsa-miR-141-3p, hsa-miR-20b-3p, hsa-miR-216a-3p, hsa-miR-302a-3p, hsa-miR-302b-3p, hsa-miR-302d-3p, hsa-miR-302e, hsa-miR-372-3p, hsa-miR-373-3p, hsa-miR-382-5p, hsa-miR-493-5p, hsa-miR-519d-3p, hsa-miR-520a-5p, hsa-miR-520b-3p, hsa-miR-520c-3p, hsa-miR-520d-5p, hsa-miR-520e-3p, hsa-miR-526b-3p, hsa-miR-542-3p, hsa-miR-93-3p

microRNA set: ST7L
